N-glycan processing
Danio rerio, Gene Ontology annotations

The conversion of N-linked glycan (N = nitrogen) structures from the initially transferred oligosaccharide to a mature form, by the actions of glycosidases and glycosyltransferases. The early processing steps are conserved and play roles in glycoprotein folding and trafficking.

Identifier: GO:0006491
Synonyms: N-linked glycoprotein maturation
Parent terms: is a glycoprotein biosynthetic process; part of protein N-linked glycosylation
Child terms with annotated genes: N-glycan processing to lysosome (1)
Aspect: biological process
Evidence codes: IBA biological aspect of ancestor; IEA electronic annotation; IMP mutant phenotype

Genes annotated directly (7):
- fut8a (fucosyltransferase 8a (alpha (1,6) fucosyltransferase)): acts upstream of or within, IMP PMID:21069830; IMP PMID:36611938
- ganaba (glucosidase II alpha subunit a): involved in, IEA
- ganabb (glucosidase II alpha subunit b): involved in, IBA; IEA
- mgat1a (alpha-1,3-mannosyl-glycoprotein 2-beta-N-acetylglucosaminyltransferase a): acts upstream of or within, IMP PMID:41181636
- mgat1b (alpha-1,3-mannosyl-glycoprotein 2-beta-N-acetylglucosaminyltransferase b): acts upstream of or within, IMP PMID:41181636
- pofut3 (protein O-fucosyltransferase 3): involved in, IEA
- pofut4 (protein O-fucosyltransferase 4): involved in, IEA

Genes annotated directly: involved in, IBA (9):
engase, ganc, man2a1, man2a2, prkcsh, st8sia1, st8sia5, st8sia6, st8sia7.1

Further genes annotated to more specific terms (1):
gnptab
